# Right ventricular dilatation

Organism: Homo sapiens
Source: DisGeNET, all sources
Class: Congenital Abnormality

Score 0.1 to 0.3 (2):
- SGCG (sarcoglycan gamma)
- TRAPPC11 (trafficking protein particle complex subunit 11)

Score below 0.1, mostly text-mined (4):
- DES (desmin)
- DSP (desmoplakin)
- ST2 (suppression of tumorigenicity 2)
- PPP1R13L (protein phosphatase 1 regulatory subunit 13 like)

UMLS: C0344893
